butanol dehydrogenase (NAD+) activity
Saccharomyces cerevisiae S288C, Gene Ontology annotations

Catalysis of the reaction: butan-1-ol + NAD+ = butanal + H+ + NADH.

Identifier: GO:1990362
Parent terms: is a alcohol dehydrogenase (NAD+) activity
Aspect: molecular function
Evidence codes: EXP inferred from experiment; IEA electronic annotation

Genes annotated directly (3):
- ADH1 (alcohol dehydrogenase ADH1): enables, EXP PMID:170911; EXP PMID:3546317; EXP PMID:4352908; IEA
- ADH2 (alcohol dehydrogenase ADH2): enables, EXP PMID:3546317; IEA
- ADH3 (alcohol dehydrogenase ADH3): enables, EXP PMID:3546317; IEA
